Disease: vascular skin disease
Species: Rattus norvegicus
Database: Rat Genome Database disease ontology annotations
Description: Skin diseases affecting or involving the cutaneous blood vessels and generally manifested as inflammation, swelling, erythema, or necrosis in the affected area.
Identifier: DOID:9540
Synonyms: vascular skin diseases
Parent terms: is a vascular disease; is a skin disease
Child terms with annotated genes: Sneddon syndrome (1); Behcet's disease (75); temporal arteritis (23); Kawasaki disease (32); urticaria (51); angioedema (26); Takayasu's arteritis (8); pyoderma gangrenosum (10); Livedo Reticularis (7); Megalencephaly-Capillary Malformation-Polymicrogyria Syndrome (3); polyarteritis nodosa (7)
Evidence codes: ISO sequence orthology

Genes annotated directly (2):
- Ager (advanced glycosylation end product-specific receptor): susceptibility, ISO PMID:11457670
- F2 (coagulation factor II, thrombin): ISO from CTD PMID:17535202

Shown not to apply (1):
- Ager : no association, ISO PMID:11457670

Further genes annotated to more specific terms (177):
Abcb1a, Ace, Acta2, Adipoq, Adrb2, Ahr, Alb, Alox5, Alpl, Angpt1, Apoa1, Apob, Bdnf, Blk, Btnl2, C1s, Cat, Ccl2, Ccr1, Ccr2, Ccr3, Ccr5, Cd40, Cd40lg, Cdc73,
Cdk6, Cfb, Champ1, Chi3l1, Clec2m, Clu, Col4a1, Cpb2, Crp, Csf2, Ctla4, Cx3cl1, Cyp1a1, Dhcr7, Dll1, Dnase1l3, Edn1, Eln, Erap1, F12, F7, Fas, Fasn, Fbn1, Fcer1a,
Fcgr2a, Fcgr3a, Fgf2, Flt1, Foxp1, Fut2, G6pd, Gdnf, Gfra1, Gnb2, Gstm1, Hmgb1, Hmox1, Hnmt, Hp, Hs3st6, Hspa1a, Hspa1b, Hspa1l, Icam1, Ifng, Ikbkg, Il10, Il13, Il17a,
Il18, Il18r1, Il1b, Il1rn, Il2, Il21r, Il23r, Il2ra, Il4, Il6, Irf2bpl, Irf8, Itga2, Itgal, Itgam, Itgb2, Itpkc, Jag1, Kansl1, Kng1, Ltc4s, Mak, Masp2, Mbl1, Mbl2,
Mc4r, Mefv, Mfge8, Mir155, Mlx, Mmp2, Mmp3, Mmp9, Mpo, Myh11, Myof, Nat2, Ngfr, Nlrc4, Nlrp12, Nlrp3, Nod2, Nos2, Nos3, Notch3, Nppb, Phip, Pik3ca, Pik3r1, Plat,
Plcg2, Plg, Pole, Pon1, Proz, Pstpip1, Ptpn22, Rapgefl1, Rhog, Rit1, RT1-Bb, RT1-CE13, RT1-CE16, RT1-Db1, RT1-Hb-ps1, RT1-M5, Scn2a, Scn9a, Sele, Selp, Septin5, Serpina1, Serpine1, Serping1, Slc11a1,
Slc20a2, Slc2a10, Slc52a3, Smad3, Sod1, Sod2, Spink5, Stat3, Stat4, Sytl2, Tert, Tgfb1, Tgfbr1, Timp1, Tlr2, Tlr3, Tlr4, Tnf, Tnfrsf13b, Tnfrsf1a, Uba1, Vcam1, Vdr, Vegfa, Vim,
Vwf, Xpnpep2
